Organism: Homo sapiens
Source: ChEA3 tissue library, lymphatic
Content: genes co-expressed with the factor in samples of this tissue

Co-expressed genes (300):
INTS5, CTD-2583A14.10, PHOSPHO2, ASZ1, RP11-463D19.2, CTB-52I2.4, EFCAB10, SLC35E2A, AC019070.1, HSFX1, CCDC142, TMPRSS12, U91328.2, CH507-42P11.1, FBXW4P1, TAS2R64P, NRADDP, GAPDHP68, CXorf58, LTB4R2, AC016716.1, ZNF101P2, UBE2L5, RP5-935K16.2, CTD-2192J16.24,
UFSP1, RP11-314A15.2, MBOAT4, HNRNPA1P12, GAPDHP1, AC012066.1, RP4-791C19.1, RP11-428G5.4, GRAMD4P3, RNF5P1, RP11-51L5.7, ABHD5, RP5-994D16.12, TRAF6P1, PMS2P11, AP000721.4, PTGES3P3, CNN3P1, RP1-232L22__B.1, PABPC1P10, XXBAC-B562F10.12, SLC25A6P6, ZNF736P8Y, RP11-510I21.1, IGHV3-52,
IGHV3OR16-12, AC007041.2, BNIP3P1, DMRTC1, GPATCH1, RP11-215G15.4, AC008268.2, RP11-435F17.1, ZNF564, NCAPD2P1, AC020983.5, RPS10P3, DDX10P2, VPS26C, RP11-466F5.9, RP11-729L2.2, RPS7P14, SLC25A41, RP11-347H15.2, RP3-514P16.1, DPP9, TEFM, SERBP1P5, NBPF17P, RP11-340I6.6,
CIMAP1A, PCARE, RP11-196G11.1, GOLGA8S, RP11-210K20.6, DCAF1, CDNF, RPL7P21, RP11-791G16.2, FAM27E3, YWHAZP3, PIPSL, RPL12P8, NRL, RNF39, INSYN2B, RP1-303A1.1, CHRNE, RP5-994D16.11, AFG1L, JKAMP, GEMIN4, ELL, JPH4, ETV2,
EIF2S3B, FASTKD4, SRP68, SPHK2, THAP1, RPL21P122, RP11-1348G14.1, PDK3, MSNP1, KCNJ14, FAM209A, AMBRA1, MRPS12, AP3B2, CDC20P1, RP11-231C18.3, AMIGO3, ZNF641, PIK3R4, CTB-134H23.2, STMND1, IP6K1, DMRTC1B, KRT42P, PPP1R42,
VPS25, CEP57L1, RP11-680E19.1, DNAAF6, CTD-2651B20.5, MTCO3P22, CTD-2319I12.10, ZNF77, C19orf44, CA14, TRMT10A, C1orf74, DZANK1, SPATA24, RP11-80H18.3, IGHV4-28, C2orf42, ARL5C, CCDC38, LRRC4, H2BC21, IL5RA, STYX, ACD, RPS11P6,
RP11-15G8.1, AC018755.16, RP11-134E15.2, KCNJ5-AS1, FTH1P3, MAGED4, ARMC3, NSFP1, RP5-1028K7.3, RP11-974F13.5, AP002962.1, TAFA2, DCP2, SOCS7, CDS2, PROCA1, IGHV3-72, RPUSD2, KRABD2, CTD-2192J16.20, DENND11, MUC20P1, C4orf46, FXYD7, FUNDC1,
CPLANE2, IGHV4-59, RPL23AP82, H2BC26, XXBAC-BPG248L24.12, PRMT3, RP11-47G11.2, LURAP1, CLCN3P1, EXTL3, CEP162, JMJD7, CCDC81, RCE1, RP11-77K12.1, SV2C, AC233755.1, FAM185A, PRG3, FAM86B1, GPX1P1, PRND, SPATA20P1, UGT2A1, SLC25A45,
NLRP12, STAG3L3, AC004386.4, ST8SIA4, KTI12, B3GNT8, RP11-288E14.2, GSG1, RHCE, CTC1, ZC3HAV1, HSP90AA4P, SEPSECS, CTD-2554C21.1, YIPF5, RP4-701O16.5, ZNF41, PABPC1P4, C1orf56, TLR8, TFIP11, ELP6, AC009060.2, TAF1B, NPR2,
IHO1, SWSAP1, ZGPAT, RP5-828K20.1, ZNF689, IGHV4-61, BORCS6, LANCL3, RPRD2, EXTL1, SLF1, ZNF799, KCNH3, ADRB2, BAGE2, CTD-2207O23.3, RC3H2, CEP19, B9D1, RACK1, CLIC3, IGLC7, PDF, SLC16A5, MED20,
KCNA2, ZNF235, MTND4P12, IDE, COQ5, H3C11, GPR173, LRP12, AAK1, NUDT17, H2AC15, RMND5B, RIMKLA, CILK1, DCTD, FOXH1, SLC38A7, HTR7P1, EXOC4, CNEP1R1, IGHV1-58, RP11-542C16.2, KDM5A, H2BC8, RP11-574F21.3,
ALKBH4, CFAP92, ASF1A, TICRR, SDHAF1, CTB-134H23.3, DPH6, HMGN2P15, TIMM29, STIMATE, ZNF321P, POGLUT1, KRTCAP3, MAP2K4, VPS8, KLHL33, ARSG, SPP2, SLC38A6, COMMD9, TRIML2, MUS81, H2AC12, ZNF280B, ATP5MK

Transcription factor: ZNF324 (zinc finger protein 324)
